Organism: Drosophila melanogaster
Source: Gene Ontology annotations
Aspect: biological process
Evidence codes: IMP mutant phenotype

Genes annotated directly (2):
- CCKLR-17D1 (Cholecystokinin-like receptor at 17D1): involved in, IMP PMID:22885328
- Dsk (Drosulfakinin): involved in, IMP PMID:22885328

Further genes annotated to more specific terms (5):
amn, Dh44, pain, ppk, Tbh

GO term: multicellular organismal response to stress
Any process that results in a change in state or activity of a multicellular organism (in terms of movement, secretion, enzyme production, gene expression, etc.) as a result of a stimulus indicating the organism is under stress. The stress is usually, but not necessarily, exogenous (e.g. temperature, humidity, ionizing radiation).
Identifier: GO:0033555
Parent terms: is a response to stress; is a multicellular organismal process
Child terms with annotated genes: response to pain (5)
